# superoxide dismutase copper chaperone activity

Organism: Rattus norvegicus
Source: Gene Ontology annotations
Aspect: molecular function
Evidence codes: IBA biological aspect of ancestor; ISO sequence orthology; ISS sequence or structural similarity; TAS traceable author statement

A copper chaperone activity that specifically delivers copper to the Cu-Zn superoxide dismutase, to activate superoxide dismutase activity.

Genes annotated directly (3):
- Atp7a (ATPase copper transporting alpha): enables, ISO
- Ccs (copper chaperone for superoxide dismutase): enables, TAS PMID:12514262; IBA
- Park7 (Parkinsonism associated deglycase): enables, ISS; ISO

Identifier: GO:0016532
Synonyms: superoxide dismutase copper carrier activity
Parent terms: is a copper chaperone activity
